systolic heart failure
Danio rerio, Alliance of Genome Resources disease annotations

Heart failure caused by abnormal myocardial contraction during SYSTOLE leading to defective cardiac emptying.

Identifier: DOID:9651
Synonyms: Systolic Heart Failures
Parent terms: is a congestive heart failure
Evidence codes: IEA electronic annotation

Associated genes (5):
- hsp70.1 (heat shock cognate 70-kd protein, tandem duplicate 1): marker via orthology, IEA based on HSPA1A (Hsa)
- hsp70.3 (heat shock cognate 70-kd protein, tandem duplicate 3): marker via orthology, IEA based on HSPA1A (Hsa)
- hsp70l (heat shock cognate 70-kd protein, like): marker via orthology, IEA based on HSPA1A (Hsa)
- hspa1b (heat shock protein family A (Hsp70) member 1B): marker via orthology, IEA based on HSPA1A (Hsa)
- nppb (natriuretic peptide B): marker via orthology, IEA based on NPPB (Hsa)
